SLC25A12 (Homo sapiens): relations recorded in MSigDB transcription factor motif sets

SLC25A12 has its expression controlled by AR; CEBPA; CEBPB; EGR1; EGR2; EGR3; FOXO4; GATA1; GTF3A; HAND1; HNF1A; IL10; MAZ; MEIS1; POU2F1; TGIF1.